Organism: Homo sapiens
Source: miEAA, miRPathDB GO Biological process mature

microRNAs (1):
hsa-miR-146a-5p

microRNA set: regulation of monocyte chemotaxis
